Charcot-Marie-Tooth disease recessive intermediate D
Homo sapiens, Alliance of Genome Resources disease annotations

A Charcot-Marie-Tooth disease intermediate type that has material basis in homozygous mutation in the COX6A1 gene on chromosome 12q24.

Identifier: DOID:0110203
Synonyms: autosomal recessive intermediate Charcot-Marie-Tooth disease D; autosomal recessive intermediate Charcot-Marie-Tooth disease type D; CMTRID; COX6A1-RELATED CONDITION; RI-CMT type D
Parent terms: is a Charcot-Marie-Tooth disease intermediate type; is a autosomal recessive disease
Evidence codes: IAGP association of genotype and phenotype; IEA electronic annotation

Associated genes (1):
- COX6A1 (cytochrome c oxidase subunit 6A1): implicated, IAGP | implicated via orthology, IEA based on Cox6a1 (Mmu)
